# LITHOCHOLIC ACID BOSS

Organism: Homo sapiens
Source: Enrichr library DSigDB
Set type: genes related to a drug: targets, kinase assay hits, perturbation signatures and literature links
Resource: http://tanlab.ucdenver.edu/DSigDB/DSigDBv1.0/

Genes (26):
ABCB1 ABCB11 ABCC2 BFAR CDT1 CPP CTDSP1 CYGB CYP7A1 GPBAR1 GYPE HEBP1 HLP HSPB1 KAT2A MAPK1 NFE2L2 NLRP3 NR1H4 NR1I2 NR3C1 PLK1 SENP8 SLC52A2 UGT2B11
VDR
